Gene set: Cerebral Cortex Myoclonus
Species: Homo sapiens
Database: Harmonizome dataset DisGeNET Gene-Disease Associations
Link: https://www.disgenet.org/browser/0/1/0/C3698239
Set type: disease
Association: gene-disease associations curated from genetic association studies
Measurement: genetic association by data aggregation from genome-wide association and other genetic association studies

Genes (13):
ACMSD ASAH1 CASR CDK5R1 GNA11 LCN2 MECP2 NEU1 PGM3 PRNP TMED9 TPPP UBE3A
